# neural rod

Organism: Danio rerio
Source: FishEnrichr library Anatomy GeneRIF Predicted zscore
Set type: genes predicted for the term from their co-expression with genes already linked to it

Genes (36):
bhlhe22, gnat2, fez1, prom1b, appb, crb1, dmbx1a, nxph1, slc6a5, nr2f1a, chn1, elovl4b, fabp7a, tet3, ntn1b, sox4a, pax6a, s100b, stmn2b, pou3f2b, robo2, opn1sw2, crhb, vsx1, nr2e1,
arnt2, mab21l1, ndrg1b, dpysl3, kera, ndrg4, pax6b, gap43, six3b, gsk3ba, gja1b
